UBASH3A
Homo sapiens, Harmonizome dataset Pathway Commons Protein-Protein Interactions

ubiquitin associated and SH3 domain containing A. This gene encodes one of two family members belonging to the T-cell ubiquitin ligand (TULA) family. Both family members can negatively regulate T-cell signaling. This family member can facilitate growth factor withdrawal-induced apoptosis in T cells, which may occur via its interaction with AIF, an apoptosis-inducing factor. Alternative splicing of this gene results in multiple transcript variants. [provided by RefSeq, Aug 2011] (NCBI Entrez Gene Database, 53347)

Link: http://www.ncbi.nlm.nih.gov/gene/53347
Set type: interacting protein
Association: protein-protein associations from low-throughput or high-throughput protein-protein interaction data
Measurement: association by data aggregation

Genes (79):
INPPL1, MAP3K1, CBLB, UBE2L3, MARK1, MYLK, CRK, JAK2, CASS4, AGO2, MAP3K5, DGKZ, PIK3R3, LMNB1, MAPK8IP3, SPRY2, EGFR, IRS4, DDX6, UBASH3B, ASAP3, ITK, EIF4B, GAK, AIFM1,
MEP1B, MAP4K5, IRF7, STAT3, DNM1, SOS2, RAD17, ITPR3, CDK13, PDLIM5, UBC, PTPRK, DAZAP2, MAP2K7, INSL6, EPS15, ABL2, SOCS1, PPP2R5E, EPHB3, PLCB2, UBA52, AP2M1, PRKN, CENPF,
AP2A1, PDX1, TTBK2, ARHGAP9, EPHA1, ALK, MTIF2, RAPGEF1, UBB, SH3GL3, SMC6, RAB35, EDC4, PLCG1, AGO1, MAP2K4, SHC1, GRB2, FN3K, SOS1, PIK3R2, PIK3R1, NPM1, JAK3, CBL,
KRT74, KRT18, ABCE1, SOCS5
